Single cell expression cluster 60: Cardiomyocytes - Cardiac muscle contraction & structure
Homo sapiens, Human Protein Atlas

Genes (246):
NINJ2, ASB2, L3MBTL2, TMEM8B, CLDN20, HERC3, PGAM4, RYR2, TRMU, ZNF420, ZNF41, ZNF875, DPH5, MICAL3, DPY19L2, ANKRD27, FHL2, ARGFX, RBM20, ENSG00000257411, KLHL7, ZNF404, NKX2-5, TUBGCP2, CCDC141,
ASCC1, EXTL1, ZNF648, SLC35A3, SLC27A6, NPIPB11, NKX2-6, RAG2, SLC23A3, TRMT13, ADGRF3, C11orf21, GNPTAB, DNASE1L1, POLR3B, TLCD4-RWDD3, CS, NTMT2, MPP3, MTUS2, TBC1D3K, CHPF2, GCOM1, DEFB125, LATS1,
FRS2, CLUH, PROKR2, GDAP1L1, TBX20, TRAK2, RPA3, ROR1, CDC40, ENSG00000285304, DNAAF3, PTGES3L-AARSD1, ENSG00000249967, ADAMTS7, CDH2, OR3A3, SORBS2, B3GALNT1, TBX5, LACC1, CORIN, ZNF132, GMNC, ENSG00000268750, CEP85L,
POT1, PRSS48, SBK3, ABHD14A, LIPT2, SNRNP35, MYOZ2, ZNF527, WDR73, MAP10, GJA3, ZNF671, TATDN1, GPATCH2, ZNF606, TNNT2, KRTAP10-7, DBX1, ZNF397, TSLIG3A, CLCN6, KLHL28, ENSG00000285827, FREM3, ENSG00000283761,
MARCHF11, ARMCX5-GPRASP2, SLC7A6OS, FANCC, NT5C1B-RDH14, ZNF382, KRABD3, ENSG00000285655, ABCC11, FGF12, TRIT1, VLDLR, MIB1, FAM47E-STBD1, OR5K1, NMD3, PXDNL, OR5K2, RNF207, GRXCR2, LRRC10, DDO, OR2AP1, PVR, LMAN1L,
DDX60L, TCF24, ZNF391, SEL1L2, SLC22A4, FAM186B, PKP2, ZNF682, OR6C68, MTFR1, CTRL, MPI, MYLK3, GGA3, ITGB3BP, ZNF728, ZNF696, ENSG00000289258, THSD4, STRADB, KCTD2, SLC41A1, ZNF208, NCOA6, DAZ2,
ICMT, NALF2, LRRC53, ECT2L, SSUH2, SYNPO2L, KLHL31, NR2C2, OXSM, ZSCAN32, NFXL1, OR1E2, ITGA7, ADAMTSL5, ZNF582, ZNF227, MFSD8, ZNF154, CYP2U1, NUDT4, ORC4, PEX1, CDIN1, KY, AC007325.2,
ZNF418, MYL5, C3orf18, FDXACB1, PCDHGC5, OARD1, NEBL, AMMECR1, APOOL, CYP2J2, ENSG00000267001, OR2B2, LCLAT1, CCNJ, MYL7, MYADML2, OR6C2, SMCO3, CTXN2, CBR4, MYH6, TMED7-TICAM2, XIRP1, TRDN, FXR2,
PDE3A, KRTAP10-9, ENSG00000261717, BCL2L2, WDSUB1, ZDHHC15, TIGD7, TTC23, COL10A1, SPTBN5, HIF1AN, MARCOL, ENSG00000269590, PM20D1, DISC1, GABPA, GNAT2, SPINK9, TXNL4B, CCNB1IP1, TAFAZZIN, SCN5A, ZNF45, SPRY3, RBM7,
FITM2, PPP1R13L, ZCCHC17, LRRTM3, FOXD4L4, ENSG00000269026, OR6C4, PKD2L2, DAND5, FBXW8, ZBED5, ZIK1, ZNF549, ENTHD1, NUP54, SHBG, USP17L22, ZNF226, ZNF225, ZNF550, MYBPC3
